Compound: PD190472
Species: Homo sapiens
Database: Probes & Drugs

Targets (4):
- CYP2C9 (cytochrome P450 family 2 subfamily C member 9): biochemical pActivity 6.06
- CYP2D6 (cytochrome P450 family 2 subfamily D member 6 (gene/pseudogene)): biochemical pActivity 6.57
- CYP3A4 (cytochrome P450 family 3 subfamily A member 4): biochemical pActivity 6.85
- SCN9A (sodium voltage-gated channel alpha subunit 9): biochemical pActivity 8.4; cellular pActivity 8.4
